Kinase: MEKK6/MAP3K6
Species: Homo sapiens
Database: PTMsigDB
Category: kinase substrate sites curated by PhosphoSitePlus

Substrates and sites (3):
- MAP3K6 (mitogen-activated protein kinase kinase kinase 6): T806
- MAPK14 (mitogen-activated protein kinase 14): T180; Y182
- MAPK8 (mitogen-activated protein kinase 8): Y185; T183
